Disease: spermatogenic failure 11
Species: Homo sapiens
Database: Alliance of Genome Resources disease annotations
Description: A spermatogenic failure that is characterized by autosomal dominant inheritance of oligozoospermia and in some cases teratozoospermia and/or moderate asthenozoospermia that has material basis in mutation in the KLHL10 gene on chromosome 17q21.
Identifier: DOID:0070180
Synonyms: KLHL10-RELATED CONDITION; SPGF11
Parent terms: is a autosomal dominant disease; is a spermatogenic failure
Evidence codes: IAGP association of genotype and phenotype

Associated genes (1):
- KLHL10 (kelch like family member 10): implicated, IAGP
